GOBP_REGULATION_OF_GLYCOGEN_METABOLIC_PROCESS
Homo sapiens, MSigDB 2026.2.Hs, GO biological process

regulation of glycogen metabolic process

Exact source: GO:0070873

Members (35):
- ADCY10 (adenylate cyclase 10)
- AKT1 (AKT serine/threonine kinase 1)
- AKT2 (AKT serine/threonine kinase 2)
- DYRK2 (dual specificity tyrosine phosphorylation regulated kinase 2)
- ENPP1 (ectonucleotide pyrophosphatase/phosphodiesterase 1)
- EPM2AIP1 (EPM2A interacting protein 1)
- GCK (glucokinase)
- GRB10 (growth factor receptor bound protein 10)
- GSK3A (glycogen synthase kinase 3 alpha)
- GSK3B (glycogen synthase kinase 3 beta)
- IGF1 (insulin like growth factor 1)
- IGF2 (insulin like growth factor 2)
- INPP5K (inositol polyphosphate-5-phosphatase K)
- INS (insulin)
- INSR (insulin receptor)
- IRS1 (insulin receptor substrate 1)
- IRS2 (insulin receptor substrate 2)
- KHK (ketohexokinase)
- MIR1271 (microRNA 1271)
- MIR15B (microRNA 15b)
- MIR195 (microRNA 195)
- PASK (PAS domain containing serine/threonine kinase)
- PHKA1 (phosphorylase kinase regulatory subunit alpha 1)
- PHKG2 (phosphorylase kinase catalytic subunit gamma 2)
- PPP1CA (protein phosphatase 1 catalytic subunit alpha)
- PPP1R3A (protein phosphatase 1 regulatory subunit 3A)
- PPP1R3B (protein phosphatase 1 regulatory subunit 3B)
- PPP1R3C (protein phosphatase 1 regulatory subunit 3C)
- PPP1R3D (protein phosphatase 1 regulatory subunit 3D)
- PPP1R3E (protein phosphatase 1 regulatory subunit 3E)
- PPP1R3F (protein phosphatase 1 regulatory subunit 3F)
- PPP1R3G (protein phosphatase 1 regulatory subunit 3G)
- PTH (parathyroid hormone)
- SELENOS (selenoprotein S)
- SORBS1 (sorbin and SH3 domain containing 1)
